# regulation of cell growth

Organism: Homo sapiens
Source: Harmonizome dataset GO Biological Process Annotations 2023
Set type: biological process
Association: gene-biological process associations from curated gene annotations
Measurement: association by literature curation

Any process that modulates the frequency, rate, extent or direction of cell growth. (Gene Ontology, GO_0001558)

Genes (228):
ST7L, ACVRL1, SGK3, BLTP1, CAPRIN2, DCBLD2, PSMD10, EBAG9, SMAD4, CAMK2D, RB1, CDA, BRAT1, CCAR2, SLIT1, PRSS2, CSNK2A1, GNG4, CDC42, ARMC12, CIB1, HSPA1B, TFRC, SPOCK1, BCAR1,
JADE2, ATAD3A, NDRG3, CDKN2AIP, PLCE1, HSPA1A, SOCS2, MSX1, MUL1, INS, MMP14, RBBP7, DACT3, ADAM17, KAT7, SOX17, SLC25A33, TGFB1, CEP43, HPN, CDKN2A, IL2, NPPB, SLC44A4, ING4,
PML, CCN3, MT3, AGT, RPS6KA1, TSPYL2, PTPRJ, SMARCA4, BMPR2, HNF4A, ING1, OSGIN1, MEAF6, TCHP, BRCA1, CSNK2A3, NCBP1, PRR5, TRIM32, WFDC1, PRDM11, AKAP6, MLST8, RTN4, MTPN,
KLHL22, SESN2, PAK4, PPP1R9B, LAMTOR2, EIF4G1, FRZB, CDK11B, KIF14, RPS6KA3, BTG1, MAPKAP1, SUPV3L1, SIPA1, PHB1, YAP1, DCUN1D3, LTBP4, SMAD3, CDKN2C, EXOSC2, TEAD1, TGFBR1, EGLN2, SPHK1,
HEMK2, SPHK2, FHL1, GDF2, HYAL2, VGLL4, NRG1, H3-5, SERTAD2, ENO1, FXN, ARHGEF11, SH3BP4, SFRP2, MELTF, MTOR, NPR1, NME6, SFRP1, DDX49, RACK1, FLCN, ING5, PPT1, URI1,
H3-3A, DNAJB2, SDCBP, TP53TG5, CXCL16, JADE1, AGTR1, CCDC85B, PPP2CA, SCGB3A1, BMP10, GJA1, PSRC1, PAPPA2, NUBP1, OSGIN2, KIF26A, EXOSC4, PAK6, PPP2R1A, CDKN1B, CYP27B1, EXOSC9, RNF2, ITCH,
ZNF639, EGFR, ENPP1, STK11, IL17RB, MAD2L2, BCL2, TP53, INHBA, RERG, HYAL1, SERTAD3, ADAM10, PRKCQ, CISH, SLIT2, CHPT1, ADAM15, ERBB2, PABIR1, FAM107A, SMARCA2, DDX3X, IP6K2, ST20,
ACVR1B, CDK11A, BCL6, NDUFA13, TNC, FBP1, ROS1, RAB33B, NRG3, WT1, S100A8, PTCH2, DERL2, LGI1, BST2, SGK2, TAF9B, EI24, MYL2, MFSD2A, TGFB2, RPTOR, USP47, RICTOR, DNPH1,
SGK1, CGRRF1, DCUN1D5, S100A9, JADE3, NDUFS3, DCSTAMP, TAOK2, MINAR1, RASGRP2, LAMTOR1, MUC12, SIRT1, AKT1, CEACAM1, CRLF3, ESR2, CDKN2D, INO80, TMEM97, EIF4G2, HDGFL2, OGFR, WNT11, NAIF1,
SLC6A2, CDKN1A, AGTR2

Link: http://amigo.geneontology.org/amigo/term/GO_0001558
